# ATP2A1

Organism: Homo sapiens
Source: Harmonizome dataset Pathway Commons Protein-Protein Interactions
Set type: interacting protein
Association: protein-protein associations from low-throughput or high-throughput protein-protein interaction data
Measurement: association by data aggregation

ATPase, Ca++ transporting, cardiac muscle, fast twitch 1. This gene encodes one of the SERCA Ca(2+)-ATPases, which are intracellular pumps located in the sarcoplasmic or endoplasmic reticula of muscle cells. This enzyme catalyzes the hydrolysis of ATP coupled with the translocation of calcium from the cytosol to the sarcoplasmic reticulum lumen, and is involved in muscular excitation and contraction. Mutations in this gene cause some autosomal recessive forms of Brody disease, characterized by increasing impairment of muscular relaxation during exercise. Alternative splicing results in three transcript variants encoding different isoforms. [provided by RefSeq, Oct 2013] (NCBI Entrez Gene Database, 487)

Genes (372):
DPYSL2, AHCY, NOMO1, SEC23B, POLD1, PPP2CB, TUBAL3, COPG2, PSMD2, CFTR, PHGDH, BUB3, ESYT2, RPS6KA1, CTPS2, IPO5, KTN1, KIF5A, TUBB4A, EIF4A1, ATP2B2, CSE1L, ARHGEF7, MYH9, HSP90AB2P,
SCYL1, ESYT1, FKBP8, M6PR, DYNC1I2, ARHGAP4, LPCAT1, XRCC6, ATP6V1B2, CSDE1, HSP90B1, PSMD7, DHX15, ELMO2, NDUFS1, IPO9, CAPZA1, GNAI2, PRKAG1, XRCC5, RNH1, RRM1, NOTCH3, UBC, SMARCB1,
EIF4G3, UBA1, RBBP4, ATP6V1H, CLTC, HSP90AA2P, NCSTN, EIF3D, CCT8, ACTG1, ATXN10, SCCPDH, WASHC5, PSMD13, DNM3, HSPD1, TMPO, TRIM28, PABPC3, KLC1, CCT5, CYRIB, PSMD1, TUBB3, NCKAP1L,
NONO, PLOD1, LRPPRC, CAT, HADHA, SART3, STAT3, NCAPG, BAG6, TNPO2, SF3A1, ATAD3C, KHSRP, OGDHL, GFPT1, MTA2, HNRNPM, OTULINL, RPS6KA2, DHCR7, PPP2R2A, DARS1, IKBIP, GNAL, HARS1,
EXOC5, CYFIP1, BZW2, TPP1, TRAP1, MCM2, ATP6V1A, GFPT2, CTPS1, XPOT, AIMP1, KCTD12, TULP3, DNAJA1, COPE, ATP2B1, ALAD, CCT6A, CAMK2D, PSMD14, PCK1, PSMC4, MARS1, IMPDH2, CAP1,
NSF, PDHB, AP1B1, CDC37, XPO4, PLN, ZWILCH, PRKACB, GMPS, ALDH18A1, AGPAT5, NRDC, HNRNPH1, CYRIA, NUCLEOLIN, IPO7, PRKDC, DNM1, XRCC4, NOTCH1, VPS35, ATAD3A, TNPO1, ITGB2, CUL4A,
PLAA, EEF2, USP15, TARS1, PSMD3, SERPINB8, PABPC4, ATP2B3, UQCRC2, MOGS, EIF4G1, CARD9, ATP5F1B, ATP1A3, PSMD6, SERPINH1, NOTCH4, GNA12, COLGALT1, ABCD1, ATP2A2, SQOR, PPP1CB, HAT1, MSH2,
IMMT, SEC63, MCM4, ATAD1, NEK9, VDAC2, RNF167, PDCD6IP, ACOT8, PSMD11, KPNB1, RARS1, EIF3B, COPG1, DDOST, PPP1CA, WWOX, TUFM, ALDH1L2, SLC1A5, TECR, SDHA, DNAJC9, FAR1, PCBP2,
ERLIN2, OLA1, ATP2B4, SLC25A24, NIBAN1, ATG7, ILKAP, IPO8, CKAP4, VARS1, CAND1, SYNCRIP, GNAT3, ACTN2, RPS6KA3, CAPN2, FASN, CSTF3, IRS2, AARS1, CUL4B, PSMD12, BABAM2, GARS1, PPA2,
EIF3F, AP3B1, MAPK1, IRS1, SLC25A12, PLS1, CNOT11, SLC7A5, EEF1G, CORO7, PPP1CC, GNAI3, QARS, DLST, ZMPSTE24, ATP2A3, GRK2, APPL1, PSMC3, PRKCD, RNPEP, COPB1, CPSF6, ERLIN1, OGDH,
HNRNPR, DCTN2, GALK1, HNRNPD, FAF2, LARS1, ACTG2, PCBP1, VCP, PSMC6, WDR77, PRKACA, PPT1, PDHA1, TNFRSF1B, ATP1A2, DHX9, CYFIP2, HEATR3, CLGN, CARS1, EIF3H, MCM6, ACTN1, GRK3,
HSP90AB4P, PFKL, CPT1A, EIF4A2, ACLY, CCT3, XPO7, ATP1A4, NOTCH2, ARHGEF2, COPB2, PABPC1, OPLAH, SH3BP1, LANCL1, SUN2, LRRC8C, GART, AP2B1, HADHB, DOCK8, APEH, CANX, TRIP13, GNA13,
FDFT1, LMAN2, STXBP2, CHI3L1, DNM2, IDH2, EEF1D, SCAMP3, UBA7, SRPRA, COPA, EFTUD2, PDIA6, LPCAT2, PRR4, KIF5C, TUBB8, SLN, KARS1, SCFD2, PLIN3, HSP90AA1, ACTN4, AFG3L2, MYO1F,
PRMT5, CCT7, ALDH2, SLC25A13, GNAS, CCT2, IKBKG, ATL3, ADK, CUL3, CNOT3, PLS3, IKBKB, PAICS, DNAJA2, CNOT10, PTK2B, DNM1L, DYNC1LI2, ITPR3, HSP90AA4P, ACTN3, RPLP0, LCP1, ATP4A,
ATP1A1, MYO1E, PFKP, XPO1, UBE3C, GNAO1, DHCR24, PRMT1, LGR4, IARS1, TIMM50, SLC3A2, HSPA9, KIF5B, TUBB1, HSP90AB1, ERGIC3, PSMC5, DDB1, IDH1, SFXN3, SURF4

Link: http://www.ncbi.nlm.nih.gov/gene/487
